# hsa-miR-519e

Organism: Homo sapiens
Source: Harmonizome dataset TargetScan Predicted Conserved microRNA Targets
Set type: microRNA
Association: target gene-microRNA associations predicted using conserved miRNA seed sequences
Measurement: association by computational motif search

Genes (219):
CACNA1D, FEZF1, FGFR1, BCLAF3, HSP90AA1, PLEKHF2, ZNRF3, HPCAL4, RNF43, CR2, ACBD3, LRRC31, C1QTNF2, GJC1, THBS3, GABBR2, NR1D2, SSTR1, MTRF1L, LARP4B, CDKN1B, MYO5A, SYT1, PAG1, DLG2,
TLK2, SOX4, CYB561D1, ARL4A, BCL11A, IGSF10, AGO1, SMARCAD1, LDLRAD2, DNAJB4, RBIS, SHOX2, DCUN1D3, MBLAC2, PAFAH1B2, GDAP1, DOCK4, XRN1, CEMIP2, ZSCAN20, SLC6A15, BAZ1B, SEMA5A, ZFYVE26, UBE2V2,
PPP1R37, CS, ZFP3, F2R, NPAS2, HMGB3, RCBTB2, CAPRIN1, DPYSL5, FAT2, FOXF1, DLL1, SUN1, ZNF280B, COX11, SERP1, EPHA7, CD274, ZSWIM6, PAFAH1B1, ARHGAP20, PRKD3, FBXO21, ERAP1, TTC28,
CAB39, SMC1A, DNAJC16, TENM3, DNAJC11, RORA, BICD2, PTPN3, ST6GALNAC6, PTGER2, CBLL1, HSF5, NR4A2, ZBTB20, RETREG2, GGCX, MRTFB, PGAP4, QKI, NANOS1, KCNJ11, CFTR, HOGA1, MEF2A, DPF3,
SLC25A53, TNRC6B, METTL8, DUSP3, MOCS1, ANK3, PDE5A, YPEL4, UQCC1, EPB41, C8orf44-SGK3, TMEM168, SGK3, WAC, MBOAT2, PGM1, APC, NAMPT, ATG14, UBE3C, CLOCK, CISD3, GALE, IGDCC4, BTBD3,
PFN2, MEGF8, ECE1, CDH4, ARHGEF12, TTYH1, GATAD2B, RIOK1, ELF5, RPS6KA3, PNOC, GIGYF1, MACC1, IRF2BP2, RABGAP1, DYRK2, KIAA1671, BCOR, IL25, TXLNA, CORO1C, CASC3, IGSF1, NEDD4L, MYOCD,
ZBTB7A, PDRG1, HIF3A, KLHL6, WIPF2, KSR1, RHOV, WNK3, TRIM9, SLC30A7, TRAF4, SV2B, CCNT2, MMP19, MAPK1IP1L, ZNF24, ZKSCAN1, SP1, C11orf87, MBD6, ZNF618, SOX11, SECISBP2L, RAPGEF3, TMEM248,
RNF144B, XPR1, IFFO2, ZFAND5, PPM1A, KAT6A, DICER1, UBASH3B, MCF2L, MTDH, ZDHHC22, RUNX1, TCAF2, FBXL20, BBX, NFIA, BCL11B, SEC62, ABL2, BAZ2A, PRKCE, LGALSL, PLCXD3, RAB3B, SENP5,
LYPD6, USP46, SLC12A5, CBX5, CSNK1G1, NOL4L, CDH6, PLEKHA8, MLLT6, STK4, ATXN1, LYRM2, VEZF1, LRTOMT, PLEKHA6, CNOT6L, PI15, NTN1, FMNL3

Link: http://www.targetscan.org/cgi-bin/targetscan/vert_70/targetscan.cgi?mirg=hsa-miR-519e
